ZNF143 (zinc finger protein 143) (part 8 of 9)
Homo sapiens, GTRD 20.06

Method: at least one ChIP-seq meta-cluster of the factor in the promoter, -1000 to +100 bp from the transcription start site

Bound genes, continued:
ABCB8, RPLP1, LOC105371079, AL691420.1, IGFL2-AS1, FTH1, ENSG00000275130, PPFIA3, LINC03140, PSMD13, THAP2, FOXA3, ENSG00000225760, DMAP1, SNORA56, NRIP1, COL19A1, NRXN3, ENSG00000234925, LOC101926907, LINC01098, DUSP10, GALNT10, PMM1, ENSG00000282852,
LUC7L2, MYLIP, IL17RE, AC080129.1, MIR7974, CLOCK, AC139530.1, AC010205.1, LRPAP1, ENSG00000225720, ZNF23, NAV2, AC006435.1, UBL7, ZBTB12, N4BP2, TLK1, EEF1A2, ART5, EBAG9, IL5, RASSF8-AS1, TUFM, ZDHHC17, GRM8,
COMT, FAR2P2, ENSG00000237092, RNA5SP363, MINPP1, PIF1, PRO1804, MT-TT, GTF2E2, AC025773.1, RNA5SP245, R3HCC1, WNT8B, EPS15L1, TMEM185B, LOC105374308, USP2-AS1, BUB3, ENSG00000217447, TRMT6, RNU4-77P, KLF4, ENSG00000249302, AC015853.2, GPX7,
ENSG00000279450, RTL8B, LOC124900411, NUDT17, NEK5, TLE1, ENSG00000188460, ARL14EPL, RPS5P3, ENSG00000258777, TRIM35, ENSG00000235619, AC008060.4, PAQR4, PSMB11, SRGAP3, CXCL16, SNORD84, PDS5A, SNX5, RN7SK, ORAI3, NOP14, CEP290, ENSG00000224565,
RUNDC3B, CNOT11, ANXA6, ENSG00000227038, NTNG1, METRNL, CARNS1, MYRIP, SOD1P3, LOC124901861, ENSG00000273784, MIR3178, DIP2B, SYNCRIPP1, RALGAPA2, FOXO6-AS1, POMGNT2, ATP6V1G1, GPRASP1, SEMA4D, ENSG00000280287, ENSG00000230502, ATP8B2, AL391262.1, ATP2B1-AS1,
PHOSPHO1, ENSG00000253841, ENSG00000255508, SART1, ENSG00000270896, SH3BGRL3, CLVS1, AC008574.1, EYA4, ENSG00000226432, UHRF2, AC084125.1, TACC2, ENSG00000259275, ENSG00000255966, AL161937.1, GPANK1, LOC124900504, ARHGEF11, THNSL1, DDB1, RRM2, TNFSF14, XPO1, SCAP,
SLC6A9, C11orf52, LRRC3, SACS, AC006017.1, GSKIP, AL513314.1, LOC100506937, RECQL5, ENSG00000223599, ENSG00000277513, NIPSNAP2, AL445645.1, CNST, AC025178.1, RWDD1, INTU, TKFC, TXLNGY, AL158152.2, PDLIM5, AGBL1-AS1, ENSG00000277968, ASIC3, PNO1,
MIR4498, AL355482.1, AC009656.1, NSG2, SNORA7A, FBXO25, SNHG15, KCNC1, RPL14, DNAAF3, TIMELESS, ERCC6L, ENSG00000232202, LRRC41, PHYHD1, ZBTB8A, ENSG00000224543, MROH5, TAF9B, BIN3, RDH5, ETV6, RN7SL45P, SAMD13, EPIST,
IGFBP4, DUSP14, SPATA41, WBP4, ENSG00000258754, ENSG00000271157, SPOCK2, CHCHD10, RN7SKP293, RN7SL688P, ENSG00000245281, BRI3P2, AL450992.1, TMEM70, OSM, DEPDC1-AS1, AL021707.8, CD2AP, SLCO2B1, ENSG00000213926, CD46, TLR5, ATP6V1G2-DDX39B, EXOSC6, ENSG00000269667,
VAMP7, ANOS1, ATP23, Z95114.4, FAM156A, NR6A1, ETFA, KCNJ9, CANT1, ZNF740, AC012507.3, AC018521.4, RPLP0P12, AL355376.1, LOC105372524, ENSG00000254562, PUDP, RRN3, AC241644.3, MPC2, UBR4, CAMKMT, NT5E, TBX2, LOC105372244,
CTIF, WTAPP1, MSMO1, ENSG00000236269, HINT1, PRELID3B, LINC02247, CDC14B, TBL1XR1, ENSG00000234509, NCBP2, LINC01888, RNU7-75P, ENSG00000232362, SIK2, ENSG00000260874, KRTAP10-4, RPS29P24, ENSG00000248101, AL031593.1, POFUT1, AL162151.1, LINC02891, ENSG00000233716, ADRM1,
PI4K2A, CFAP97D1, RPS15AP13, ENSG00000220256, LCN10, AC017104.3, ENSG00000149557, HEXIM1, CAMK2A, EP400P1, LOC124906892, AC087222.1, RNU7-30P, MYL12B, HSPA6, DHRS4, TPO, DPP7, CFAP410, LOC105373888, AL138686.1, RN7SL381P, AC092675.1, PAX8, TMEM43,
TMUB1, PITPNB, SDF2L1, ENSG00000256646, WFDC1, TJP2, LOC730098, AC011525.1, ENSG00000233225, MAPK1IP1L, ACVR1C, NDUFA2, UBE2B, GADD45G, ATAD3C, ENSG00000280530, MIR4425, ENSG00000280022, ENSG00000279983, PLP2, POLE4P1, ATAD2, LINC00632, CAPN12, AC007423.1,
AC093591.2, COL6A2, EFL1P2, RNPC3-DT, KGD4, ATG13, PCDHGB7, TMEM33, FAM86GP, ENSG00000229970, NRG1, ENSG00000262587, UBOX5, UIMC1, ENSG00000272273, CIAPIN1, NFKBIA, NDUFC2-KCTD14, SLC2A11, UBE2L3, ENSG00000251513, ENSG00000250332, TIMM9, DDX1, AL359915.1,
EXOC5, TSPAN31, AC022201.2, KTN1, TBP, ENSG00000164053, BRI3, NEB, OTUB1, KRT8P46, THUMPD3-AS1, ARNT2-DT, SNHG8, ZCCHC18, CFL1P1, CEBPB-AS1, ENSG00000263312, MTND3P4, PSEN2, ENSG00000254244, LOC101928940, CA4, RET, ENSG00000180221, HAPLN1,
TMEM245, TOX-DT, RN7SKP209, PEDS1, ENSG00000230833, UPK2, LRRC9, SCAND3-AS1, RAB41, PRR12, COX7B, NUP160, RIN3, AP001005.3, ENSG00000256209, NDUFS5, WFDC6, LACC1, AKAP13, ZFX-AS1, VSIG10L, RUNX1T1, SPATA4, BET1, CPEB4,
ENSG00000280211, EFTUD2, ZNHIT3, ENSG00000270322, ADCY10P1, ARFGAP1, RPP38-DT, ENSG00000258633, RNA5SP283, C2CD4A, ENSG00000238022, ENSG00000258500, SAP30-DT, DHX36, HOATZ, ENSG00000266473, ZNF682, AC099066.1, ENSG00000258968, MALL, RPL36AL, TMSB10, AC026726.1, PABPC4-AS1, ZRSR2,
RNA5SP481, ENSG00000269188, TSKS, COPS6, NOTCH2P1, SNORD12C, WDR6, CHI3L1, MHENCR, CTDP1, RPS26, KCNIP2, CPNE2, ENSG00000205018, DISP3, AC009087.1, GPR6, IGBP1, FAM47E-STBD1, ENSG00000257622, ENSG00000199975, CDK2, LINC01433, TOMM34, PTPRF,
SNORD86, TMEM156, GRIP2, EXO5, ENSG00000267346, KRTAP6-2, Z99572.1, DDC, AC048341.2, TMA7B, GTSE1-DT, GLYCTK, CEP85, PTCD1, GRHL3, SHANK2, LINC03057, AC245884.10, NOBOX, AL031772.1, ENSG00000280042, TMEM132A, FAM135A-AS1, HCG9, AP3D1,
MEAF6, H2AC21, ADCY6-DT, ARID1B, RN7SL222P, ABCB9, NOTCH2, USP32, ENSG00000279746, AC114271.1, STC1, UBXN4, TNFRSF10B, PLXNB3, KLHL26, IMPA1, L3MBTL1, KCTD1, NCBP1, MIR1301, STPG3, SYTL5, SEC23A, RNU1-91P, POLD4,
BRF1, RPN1, RETREG2, PKNOX2-DT, UBE3D, ENSG00000217314, MIX23, TMEM205, TMSB4X, SLC6A12, DSCC1, RIN1, ENSG00000266959, RPL10P13, RNU4-71P, NHSL3, ENSG00000235733, SLX4IP, CCR4, AC108516.1, SIRLNT, TRBV6-5, ESRRB, TSPEAR, CENPP,
ENSG00000272195, ATAD3B, TFAP2A, PDZK1IP1, C1QTNF3, TTC38, ENSG00000226239, VIPAS39, CCDC177, ZNF776, EPHX2, HTT, PRRG2, KPNA1, ANKRD11, LINC02579, ENSG00000278752, IGHV1-3, PHACTR1, ENTPD8, ENSG00000269737, ATP6V0D2, UMODL1, MIR191, NDFIP1,
LCMT1, C1orf174, LOC124909425, TSC2, AC245884.8, PABPC1, RERE, ETF1, AP001922.6, AC134349.1, MIR5698, CHMP2B, PPP1R13B, MAPRE3, SCD5, DPM1, TMEM37, SCARA3, TMTC3, MIR4537, C9orf43, ENSG00000231799, LOC102723413, NARF-AS2, FGGY,
ATPAF1, LINC01121, FAM120A, AC104623.1, PPP1R1A, AL133551.1, CFAP52, ENSG00000228703, CCDC110, METTL4, FAM86B1, RNU7-13P, PAM, DCAF10, PDHB, BNIP1, ENSG00000235811, RBIS, DYNC1I2, AL110504.1, TSTD2, MT-TR, ENSG00000282980, ADAT1, ZFP3-DT,
DND1, PPP1R2, ENSG00000261431, SAMD10, AP000892.1, NOTCH3, SLC25A13, TMEM131, AC005746.3, CERS3, TMPRSS3, HAGHL, TRGV1, SYK, ENSG00000249967, ENSG00000282381, TMBIM4, RHPN1-AS1, SLC4A2, ABHD17B, ENSG00000237138, AC025265.3, ENSG00000225842, ALK, AC025283.2,
C11orf96, MSL1, FOXO4, ENSG00000273189, FDX1, ENSG00000254255, RPS2P13, TMEM126B, ENSG00000167774, ENSG00000248925, ENSG00000151067, AC078846.1, SNORD55, TMEM184C, ENSG00000176659, PHEX-AS1, MIR5683, MCM4, ZNF260, GPRASP2, HDHD5, TRAJ14, ENSG00000121388, ENSG00000259788, SCGB2A2,
ENSG00000274775, ZC3H4, TRIM7, Z97205.1, EDN1, RN7SL789P, H2BC27P, WASH3P, TAS2R5, PCYOX1L, PSEN1, NUS1, MRPL16, RPL13P2, ARHGEF9-IT1, LOC105372969, FMO1, RNA5SP501, ZBTB26, MICALL2, ENSG00000271857, AC010997.3, RPL7P19, CIDECP1, DCTPP1,
LOC105378305, RARRES2, CSNK1G2, ENSG00000267002, SIAH2, ENSG00000204060, BIRC3, ENSG00000268957, ADARB1, PAIP2, MSH2, DCTN6-DT, GTF2IRD1, SORCS2, EGR4, TAOK1, ENSG00000277108, TREX2, AC007998.4, TIFA, LINC01010, COG3, ENSG00000244513, GCDH, CLIC6,
UBE2I, ENSG00000236504, POLR3C, AC004917.1, MCCC2, PRAME-AS, MFN1, TOR1A, ICAM5, MIR1250, SLC25A51, RANBP3, SNAPC2, ENSG00000228801, JAK1, LINC00513, PACSIN3, RNF2, AP003774.1, AKTIP, FERD3L, SMC5, SDSL, NBPF26, B4GALNT4,
AC104662.2, PCK2, RGS22, VCPIP1, AL137009.1, RNU1-47P, LOXL3, FRS3, GAL, LINC02518, ENSG00000260219, SNHG10, USP3-AS1, RIBC1, DYNC2I1, VIM, MYH14, MEIS3, TRAV6, METTL23, ENSG00000249141, ATXN3, CD81-AS1, IRAK2, ENSG00000283253,
NXNL2, GGN, AC025580.3, PPP1R1AP1, LMNA, AMOTL2, ERCC4, DCTD, ENSG00000244573, ZNF8-ERVK3-1, MIR759, MORC1, IREB2, ENSG00000257052, ZNF8-DT, LNC-LBCS, SUPT16H, PRR13, LAMB4, ZNF44, ENSG00000258253, ENSG00000254352, WHR1, SYT3, ENSG00000269054,
CDC27, AUP1, RAD54L, TRBV11-1, ENSG00000237379, LINC02774, REXO4, CCDC24, ENSG00000267852, DNAJC14, RSPH14, UBE3B, CNKSR1, PGD, NIPA2P1, AL645924.1, MRPL30, OTUB2, IRF9, HOXA6, CMTM7, RNU5B-1, ENSG00000278400, MMD, SMAD1,
FOSL2, ENSG00000278498, ENSG00000260498, ENSG00000111671, ARL8A, LOC285638, TLNRD1, PRKD3-DT, GPR34, TLE2, GABPB1, TBCC, SIRAL1, P3H3, RNF114, FBXO4, MIR3692, HBQ1, MFSD8, OR2H1, SMAD3-AS1, GIPR, AL391422.2, ENSG00000266802, EIF4G1,
AP000936.1, ENSG00000248092, MIR1224, PLEKHN1, ZFP82, ACO2, MAP2K7, RN7SL416P, RIOX2, CERS2, CRB3, TFDP1, USP33, ZDHHC12, ABHD12, BX284656.2, ENSG00000276991, ENSG00000236773, GALM, AL135787.1, RGS9BP, PGBD5, S1PR2, ENSG00000267432, MIR4309,
AC005625.1, LTO1, CLEC2B, P3H2, LINC00533, LINC02139, ZBTB5, ADNP2, PLEKHG7, ELOVL1, HECTD3, ZNF623, HYAL2, TOMM7, ENSG00000226131, RNF7, SETD6, SPINK2, NPM1P17, SYNDIG1L, LOC105375070, AXDND1, ENDOU, LOC100421257, SDHAF3,
FLVCR2-AS1, CCNE2, ENSG00000270710, AP001266.1, ANGPT4, AHI1, AL390961.1, PLAU, CCDC92B, COL9A3, CHMP7, RPS10-NUDT3, ENSG00000200867, GOLIM4, RMP24, GUCA1B, ZHX1, FMO5, PTGS2, MIR6790, BBC3, DHX30, USP18, COX6A1P4, ENSG00000256591,
PADI4, MIR4736, P2RX6, RNF10, TBK1, MICAL2, ENSG00000219622, GOT2P1, AL121987.1, JUN, SHFL, ENSG00000278973, ENSG00000266904, SLC26A2, ZZZ3, ENSG00000267740, TCEANC2, SLC38A6, RASGEF1C, ZNF778-DT, RPS6KA4, AL591719.2, NAMPT, AC091212.1, COPB2-DT,
ACTR5, SCYL1, LINC01003, MRS2, ERCC8, COMMD3-BMI1, NOVA1, TCP1P3, SYF2P2, CKAP2-DT, AC096920.1, ZNF609, RNA5SP371, BBS7-DT, ENSG00000256044, AC092687.1, ENSG00000224614, ENSG00000258016, AL136115.2, GCN1, PON3, KLHL36, DDX41, EDRF1, MPHOSPH9,
ACKR2, ENSG00000271220, SNORD110, TPH2, AC011374.1, OR2W4P, ENSG00000229595, UBE2O, ENSG00000263370, ENSG00000269095, KRT15, RNU6-288P, MBNL2, LAGE3, INPP1, RNF214, PCGF1, IL32, LPCAT2, MIR4505, LOC102724023, USP15, LOC124904715, TIAM1, MAP3K13,
RXYLT1, TGFBR3L, ENSG00000263125, NCBP2AS2, RPL10P8, MEMO1, MDM4, AC006026.3, YIPF4, CAMLG, DEFB125, TSSK3, ZBTB35, ENSG00000242358, MPV17L2P1, GALNT13, GLRA2, GTF2IRD1P1, FAM151B-DT, TOP1, THOC6, KRT87P, ENSG00000267745, KRAS, ENSG00000225401,
SGSM2, MINCR, ENSG00000272911, LINC02386, TEX52, NR1D2, ENSG00000231726, FLJ38576, NMB, RIPOR1, ENSG00000270111, TMOD2, PKDCC, ENSG00000253477, XKR6, TMED8, PDPR2P, NPM1, KRT2, PLEKHB2, ENSG00000256725, PRAP1, TNFSF10, PRND, FOXM1,
MNS1, DPF2, ZNF529, ENSG00000257135, ENSG00000236021, TMEM170A, ENSG00000279884, ENSG00000232508, AC069542.2, MACIR, AC090692.1, RPS29P25, DNAJB5, TMEM160, NENFP3, BHLHE23, SAXO4, NRN1, ENSG00000214041, NKPD1, PITPNC1, ENSG00000244541, LHFPL4, DOLK, SFXN5,
LDHA, ENSG00000228453, ENSG00000249245, ENSG00000248222, TRAV35, AFF2, ATP5PDP1, CYP2U1-AS1, AHSA1, CRACR2A, CCNDBP1, FSTL4, ENSG00000228750, AL133343.1, PANK3, ENSG00000214776, ATF6, HNRNPA2B1, ZC3H7B, GPM6B, SAR1B, VWA1, AP001626.1, ENSG00000211682, NEK4,
H2BC13, UBALD2, VTRNA1-2, ARRB1, GALNT12, ENSG00000263063, ENSG00000215381, ENSG00000276960, CD3G, ZNF317, ZNF334, PNPLA4, ERICH6-AS1, ENSG00000213731, ENSG00000231706, MSTO1, LOC101060119, RNA5SP190, YTHDF3, COX4I1, ENSG00000215878, ZNF669, TAF1A-AS1, THSD7B, FARS2,
MIR548O2, QRSL1, ARHGAP23, KRT10-AS1, ENSG00000232909, SEC24B-AS1, HEBP1, AC090922.1, SPICP4, LNPK, ENSG00000267590, MIR3613, DDIT4L, SVIP, POC1A, CCDC200, AKAP11, RAB35-AS1, LINC00870, TPI1, DPH1, ENSG00000280890, FAM222B, CHD5, U62317.2,
TRAV8-3, GLRX5, ENSG00000283528, AC008537.4, ENSG00000272734, IGSF3, LINC02644, ABCG8, RWDD3-DT, PTGFRN, DYNC1LI2, FAM178B, KPNA2, TBC1D12, ENSG00000229567, NEGR1, ENSG00000280181, RPS6KA3, EDA, ENSG00000253821, ENSG00000271335, MGAT2, ANKRD46, CFAP96, AC009118.1,
AL139099.4, RN7SL712P, ENSG00000185168, MCF2L, RN7SL615P, NDUFB6, KDSR, CEP83-DT, ENSG00000236591, AL023803.2, TAF12, UGT1A6, IGLV3-17, NOP58, MAVS, OXA1L-DT, ZFYVE19, RNASEH1, FAR2, IER2, ENSG00000235363, NCAPG, CNTLN, H2AC4, ELK1,
POLR2H, ENSG00000230258, NFYB, ENSG00000261471, SCAMP5, PPFIA2, TUBA1C, AL606760.2, RNU4-63P, ENSG00000271538, RPL7AP83, BX255925.1, NTRK1, MIR378A, IDH3A, ALG2, SCN1A, LINC02927, AK7, CDC42BPA, ALX4, SLC71A3P, PDPR, TMEM259, ENSG00000267063,
BCAT1, DNAJC27, NPR3, H2AC25, DNTTIP1, AC104151.1, PCNPP2, CTRC, CENPI, LOC389199, CHRNB1, MEF2D, ENSG00000214289, B4GALT3, CD163L1, AC007953.1, EDA2R, RNU6-722P, SCARF1, ENSG00000259155, ENSG00000271100, ERP44, ZNF91, FAM171B, AC104129.1,
ZNF524, ENSG00000231625, LINC02204, TBC1D5, SHLD1, AMZ2, HAS1, ENSG00000228700, CYP17A1-AS1, METTL26, DPY19L2P4, MYO1B, DBF4B, LBH, MTA2, AC135050.4, PABPC5-AS1, ENSG00000253917, TMEM209, ENSG00000242444, RPS6P17, MYBPHL, KLHL28, PRKAB1-AS1, TMEM74,
CFAP57, ENSG00000206145, THAP10, ENSG00000259288, TOX, CDH3, SAP25, RNA5SP185, URGCP, ENSG00000226419, MFSD11, PRAC1, FAM135A, PEX16, PGM2, SHISA8, ISCU, ENSG00000259066, PJA2, BNC2, ENSG00000260706, AC012317.1, SH2D5, PIPOX, AL606468.1,
PBX4, ENSG00000242324, ABCA3, PACC1, ILDR2, HEPH, AC144831.1, NEUROD1, ENSG00000213761, AC083880.1, MED16, ENSG00000272250, NALF1, ENSG00000227002, PKP4-AS1, ENSG00000250299, TBC1D10A, AP2S1, LAMA5-AS1, DDIAS, TMEM17, ELAVL2, ENSG00000221571, FOXJ3, DLG3-AS1,
GRSF1, LINC01342, RNA5SP492, TBX4, RSPH1-DT, TBC1D22A, CENPL, EFEMP1, GALNT15, SNORD72, PDYN-AS1, ZNF684, CATSPERG, MTBP, ATP1B2, ENSG00000276923, AL354811.1, RNA5SP19, ATP11A, ENSG00000279135, SOCS2-AS1, AC132872.3, NPAS2, HOXD3, CEP192P1,
ENSG00000224465, ENSG00000259088, RN7SL502P, ELF5, CARTPT, C5orf22, ENSG00000256982, ENSG00000219702, ENSG00000241788, KIF17, GHITM, AC044849.1, LOC105375297, LOC124905013, AL390294.1, RNU6-7, OAS3, FERMT1, ENSG00000272562, GTSF1, FAM185A, DERL1, MIR548D2, CNBD2, AMER2,
AP001062.2, SEPHS1, TMEM144, LOC124905134, COQ8A, ENSG00000260526, ENSG00000252190, LINC01635, CBLB, SLC22A5, ARL16, SELENON, ADAT3, NBAS, BAHD1, ADSS2, CLPTM1L, ITGB3BP, NUFIP1, ARPIN-AP3S2, METTL21A, ZFR, PKP4, TECPR1, AL512598.1,
OSBPL6, ABTB2, TLCD4, EIF3K, CA12, TMEM198, RNU6ATAC3P, CCNK, ENSG00000232249, AL137060.3, ANKZF1, TMEM184A, MTMR14, ENSG00000261804, ENSG00000269968, RNFT1, ENSG00000246334, DUT, ENSG00000277269, ENSG00000267199, RHOQ, ZFAND3, ENSG00000235032, SMARCD3, VPS33B-DT,
RD3, AVL9, PMAIP1, RN7SKP134, RBM47, ENSG00000268401, GRM3, AC027307.1, ENSG00000271404, DNAJA4, UBE2V2, TBCK, KIF7, AHCYL2, AL512652.1, CACNB3, ZNF853, RNU6-263P, LPAR5, MTCH2, ISG20, CYB5R3, RNF6, PRDX2, DPY19L3,
GTF2E1, SELENBP1, HOXC4, FRS2, SMG7-AS1, SSBP1, MORN5, AC087280.2, PHF8, ENSG00000237833, NOP53, EN2, SUGT1P1, ETV4, PCDHGB4, IGLV3-7, RNU6-991P, FSD1, ENSG00000223546, PLD1, AL358472.4, MIR4786, BFSP1, IL6R, LBX2,
TSPOAP1-AS1, ENOX2, GPAA1, CDK2AP2, SEM1, SP140, RNMT, KLF3, ENSA, ENSG00000172014, RN7SL556P, LHFPL3, ENSG00000268149, ENSG00000252139, DCUN1D5, MAPKAPK3, ENSG00000272524, ZNF628, OGT, CSF3R, FAM149B1, EIF4A1P1, MT1G, WDFY1, EFCAB14,
TMCC3, HIRIP3, WSCD1, LRRC34, CYRIA, KCTD13, H2BC11, MDP1, AL133492.1, PLAG1, LRPPRC, TEC, NSUN3, HSPB9, KLC4, CIROZ, ENSG00000223282, PRMT7, ENSG00000237423, NKAIN1, RBM39, ENSG00000227621, GASK1A, CASC3, LOC105372321,
ENSG00000225205, ENSG00000151327, AC027088.1, AC017083.2, ENSG00000271784, ENSG00000263809, ENSG00000258657, AC114803.1, ENSG00000173954, PAGE1, C1GALT1C1L, ENSG00000213228, ODF2, ENSG00000178882, IQGAP2, SORT1, RRAGB, SOX6, IFI27L1, MBNL1, FIBP, ENSG00000257512, TECR, ENSG00000237352, UBR7,
NOCT, RAC2, FTO, C12orf43, TMC4, ENSG00000168852, DGCR5-1, ZZEF1, PPP1R11, AC073316.1, FAM229B, ZC3HC1, MSRB1, ENSG00000215154, CYP2J2, EIF5A, NIPA1, KLF5, MIR592, THOC3, MUC12-AS1, RNU2-72P, IGLC6, RPS25, CSRP1-AS1,
CD82, BBS9, AC233280.1, GPBP1L1, MIR3663, ACTG1, ENSG00000261759, TMEM42, EAPP, MTMR12, ENSG00000227607, GLB1L2, LINC02547, SLC24A3, LOC101927131, LINC00208, MAPT-IT1, DICER1, KIF14, ENSG00000250731, POLR2L, RPS24, RBBP4, RPLP0, CYREN,
LARGE1, AC036176.3, ENSG00000253853, ANXA5, AC090844.2, GDF10, RN7SL223P, HOXB2, RNA5SP97, CHRNA3, WRNIP1, VIT, IGHV3-71, AC020765.2, AC099329.1, AP1S1, CBX1, STX7, LOC124900562, USP30, AC015660.2, SEPTIN11, CCL5-AS1, PRKAG2, ZDHHC4,
TNFRSF13C, HMGB4, ENSG00000249012, PRELID1, PTP4A2, WASHC2A, BCORL1, ENSG00000251604, SEMA3A, JAKMIP2, HSF1, TRBV12-5, ZNF213, CTCFL, CA14, MAL2, ENSG00000215388, ITPRIPL2, CST9, EDAR, DDX11L5, TMEM11, AL513320.1, ERCC1, CYP46A1,
MT-ATP8, DNMT1, GET1, SLC25A26, ILF2, MEIS1, RNU6-1298P, RALGPS2, ENSG00000228839, ENSG00000259984, ERO1A, OR10AH1P, HJURP, ENSG00000183308, CYP1A1, CXCR5, KPNA5, SLC4A1AP, CFAP54, AL359851.1, ZNF765, PSG2, L3MBTL2, LOC100287808, ENSG00000272277,
RN7SL685P, AC104417.2, SPRTN, ENSG00000140650, AP001267.4, EHBP1L1, SLC25A20, AC105935.2, ENSG00000280334, MYBPC1, GPRC5B, EIF4E, OSBPL7, MZT1, NMUR1, TGFB3, RGMA, CHAC1, Z97192.3, LST1, ITGB1-DT, IQCF5, ZNF101, LOC100133252, ENSG00000267188,
ENSG00000237193, CIMIP6, MIR301B, TMTC1, ENSG00000232493, CASC2, ENSG00000154874, F11R, TRIM17, CATIP-AS1, AL357033.3, AC007405.3, CPSF7, ENSG00000226632, AC097372.2, RNA5SP477, TTLL11, ENSG00000283201, RHBDL3, LOC105377155, BMP2K-DT, ZNF280B, LOC101927237, CHST3, ARHGAP40,
TBC1D14, OPHN1, ENSG00000259562, WDR12, DLG3, DENND3, HMGB3P18, SPART-AS1, FRAT1, RCOR3, USP21, BRAT1, RINT1, PSME1, KIF11, BCRP8, SCOC, ENSG00000272172, PDE6A, MCPH1-DT, RPL37A, ENSG00000230433, ACOD1, CNTN5, RXYLT1-AS1,
ENSG00000280110, ENSG00000228121, DARS2, SLC52A2, PSMG4, BCAT2, MIR1288, ZBED8L, ATIC, CDCP1, ZFP30, ENSG00000219298, GALNT13-AS1, TCERG1, SFXN1, TMEM30A-DT, TRAF5, RNF115, SRPK1, AL627443.1, GALNT5, ENSG00000274269, RGS16, RNA5SP40, BAIAP3,
TEX41, ENSG00000257359, LOC101927608, SCARNA13, LOC101927413, ACACB, CISD2, VCP, EIF1AX, ENSG00000256917, ENSG00000224235, KCNJ12, HLA-DQA1, TMEM204, RHBDD2, ZNF143, NUDT16L2P, PPIAP68, ATP6V0A2, ZFAND1, CSNK1E, ENSG00000224786, DYNLL2-DT, FOXO3, CDC45,
PPARGC1B, C1orf216, S100A1, ENSG00000251396, IL4R, VN1R11P, ENSG00000223822, CASTOR1, TRAV13-2, RNU2-71P, ENSG00000236255, LINC02303, PAXBP1, AC080011.1, MOSPD3, GAREM1, FOSB, PRKCSH, SH3RF1, ZNF169, AC079760.1, PRCP, AKR1C4, TRIM65, SNRPD2,
TMEM263, AC109322.1, TSPAN1, BTBD3-AS1, PLK1, CCDC144A, RNF157, PLD4, RNF213, NOL3, CDKL1, H2BC3, LIMK1, ENSG00000283220, CKB, AC010267.1, RO60, TSPAN10, AL137798.1, ABHD18, RAET1K, AL031600.2, CEP350, AMIGO2, PKD1,
HLA-F, LOC100420011, EHBP1, LINC02097, GNB1L, DGKD, ZNG1E, EMC1, CIBAR1, LINC01531, GIMAP3P, MIR7152, RND1, RAB8A, ENSG00000282996, FRMPD3, AC016027.1, AL590438.1, LOC124900324, ERP29, SUN1, ENSG00000258566, MIR5787, TNIP1, ENSG00000256151,
PCDHAC1, LOC100128362, MYO5C, SUGT1P3, GPAT3, VMAC, SLC43A1, AC093620.1, SACK1D, ITPR1, CHRNA1, NUDT16L1, NFATC3, TRIM11-AS1, L1CAM, DNTTIP2, PELI1, RPL7P50, ANK2, UBALD1, NR1D1, DNASE1, ENSG00000254644, AC011518.1, MIR1278,
JUP, AC138028.6, TEX264, PET100, AC135048.2, ENSG00000263862, ENSG00000256632, AC093503.1, LOC100130357, ENSG00000246982, FGD5, HPS5, ARL4C, SLC31A1, TXNDC9, AL022067.1, ENSG00000244479, RABL2A, CRNN, ENSG00000280422, PDCD10, TNKS2, ZNF766, CNTN2, PHKG2,
DDIT4-AS1, AC020656.1, SNORA67, ATF2, SLFN5, GNG2, C10orf143, PATL1-DT, LINC01852, ENSG00000279691, IRX3, RNF111, FBXO21, WARS2P1, DDX31, GUSBP11, SEC22A, ENSG00000217078, MMAB, TCIRG1, VEPH1, C5orf58, RNU7-161P, FAXDC2, RN7SL801P,
LRRC36, NQO1-AS1, LRCH1, ENSG00000266950, MTTP, SNORD116-2, ODF4, CCDC12, ENSG00000235319, TADA2B, LINC03122, MIR378D2HG, NOM1, ZNF225-AS1, ZNF222, PRPF18, MIR762, KPNA7, CDC123, HTR7, PEX1, ENSG00000267120, CFAP144, AC005840.2, MBD2,
NAPG, LGALS8, FDXACB1, CRPPA, C1QB, GMEB2, PANK1, ENSG00000237940, PCSK4, ZNF396, DTNBP1, AL158166.1, SLC30A4, IL4I1, AF213884.3, RN7SL398P, SPAM1, ENSG00000201395, RPL37, DNPEP, COX11, SAMD15, BABAM1, IL7, FCHSD1,
ENSG00000230668, ADNP, SMC4, BRCC3, UGT1A4, LINC02823, ENSG00000204685, FRMD8, MMADHC, MIR135B, DPY30, RN7SKP260, PWWP3A, IKZF4, CHRNA7, NSUN6, PCDHA3, USP12, NUP62, IL1RAP, CYP2S1, DHRS7C, PDE4B, MIR4655, SHISA9,
TP53TG1, TOMM20, SERTAD2, PDZD9, UNKL-AS1, AL031666.3, LRRC63, TMPRSS4, MREG, RPL27P11, PDGFRL, PCBP1, ACRV1, ENSG00000226396, AL355303.1, ENSG00000260469, RLN1, ENSG00000253133, UNC13D, GATA4, MIR4733HG, PLS1P1, SERGEF, ZMYND12, AHCYP3,
VAV3, MAPK13, LOC101928053, ENTPD3-AS1, LOC124902888, ENSG00000279407, CCL3-AS1, ZNF282, HCFC1R1, CENPS, EXT1, AC006967.2, AP000894.4, FSTL5, DLAT, MT-TS1, FSAF1, MYT1L, ENSG00000280061, LONRF2P1, RMI2, ATP2C2, REXO1, NEIL3, PALM,
HIKESHI, AC117394.2, ENSG00000249881, HDGFL3, LINC01572, ENSG00000131982, SLC25A27, CHRM1, AC011333.1, RNU6-765P, ENSG00000241397, ENPP4, CBX4, LOXL1-AS1, KCNN2, ENSG00000229468, OSER1, MIR101-1, ADAMTS14, MACROD1, PDE8B, COL15A1, LOC124907725, CCT8L1P, KCNK7,
APLNR, HS6ST1, AC127521.1, LMX1B-DT, RPP21, ASB1, FMO2, LOC100129573, TEX10, HS3ST3A1, MRGBP, OSCP1, LMLN, LAMC2, ATP6V1A, ENSG00000278050, STMN4, FGD5-AS1, MIR6813, AIM2, LINC01399, B3GAT3, AL121892.1, C5orf15, NDUFAF2,
MAST2, TBL2, H1-9P, TAGLN, DMRTC2, WHSC1L2P, LY9, ACER1, CAMKK1, GADD45B, CNOT6, TAF1C, COX6CP15, ENSG00000251504, MRPL13, IL36RN, NRCAM, ARL2, ENSG00000215846, EYA2, ENSG00000223458, AL137802.2, BRINP2, ENSG00000214369, WNK2,
PAOX, ENSG00000279584, HEPACAM, CSHL1, AC122710.1, MEF2C-AS2, ZNF688, CCDC150, BLOC1S2, MIR96, AARS1, TBC1D19, AC006483.2, ZMAT4, CHIT1, ENSG00000268518, RFTN1, ENSG00000274721, NDUFA12, HCN2, SHLD2, LINC02552, ENSG00000260031, CEP57, ENSG00000225236,
VPS9D1-AS1, IGFBP5, ATXN1L, CUBNP1, AC011498.3, CNTD1, HSPB8, ENSG00000256948, RNU1-1, DCP1A, ENSG00000239523, GTPBP4, TAF3, HRH3, CASP9, C8orf58, H2BC26, VMP1, SLCO5A1, RNASE7, KLHL20, TFAP2C, SLC25A48, UAP1L1, INSL6,
AL121761.1, AL121944.1, CNN1, LINC01140, LEO1, LINC00173, LOC124904890, MSANTD2, SULT1C2, ENSG00000259339, FLJ42393, SMCO2, MYCBPAP, CAP2, UFD1-AS1, NLRP5, GBA1LP, TTC39A, MTNAP1, PKIA, SLC2A9, AL592295.4, ENSG00000227910, PCYT2, LOC101929106,
AL139161.1, NUFIP2, CBLL2, ZNF462, KRTAP8-1, IFITM2, DCAF17, CNNM2, TUBG2, PHC1, SPG11, MIR1915, CILP, CISD3, ENSG00000251550, CCR2, ENSG00000234494, SETBP1-DT, MSL3P1, MUC16, RPS29P20, CCDC112, POTEH, TSPAN4, ENSG00000200084,
CXCL12, RNU6-101P, PLEKHG6, RFC4, ENSG00000267699, TACC3, CALM1, ENSG00000231626, SH2D2A, MTG1, ENSG00000258666, AMN1-AS1, AC011120.1, PEF1, UBXN8, ENSG00000214973, EML1, ENSG00000224669, SNHG4, ENSG00000225487, TMEM102, ENSG00000269755, PKLR, KLHL12, ANKRD7,
AC005342.2, AL354956.1, ITPRID1, ATP8B4-AS1, UBL7-DT, SNORD116-3, AL451007.2, AL139288.1, AC008572.1, ENSG00000259409, CPSF4, RNF144B, NOLC1, DYRK4, ENSG00000242337, ENSG00000279075, ANKRD27, SUMO4, CSF1R, PGAM1, ENSG00000225216, HELZ2, ENSG00000215467, ENSG00000280194, RNU7-128P,
NRARP, ACP6, H1-10, ENSG00000256643, PRC1, SNRNP27, CLK3, EGLN1, MTMR2, GABARAPL1, ENSG00000196826, PIEZO1, EXOC6, FHIT, ATG5, ZFPL1, DDX43P2, LRATD1, RANBP9, RNA5SP496, AKAP10, AL357873.1, KIF5C, WNT10B, NRAS,
MTCL2, PNMA2, ALG13, LOXL2, DUSP7, RBM12B, NUCKS1, SGK3, ACADVL, NT5M, ENSG00000272205, ADPRHL1, ZNF410, KLHL38, KDF1, ENSG00000170089, SLC12A6, ENSG00000259664, SH3BP4, LIN9, TUBA8, ENSG00000229162, ENSG00000227857, ATP5MGP3, LINC02328,
SLC25A18P1, PARGP1, SLC66A1LP, ENSG00000177337, MBNL3, CLIC4, PACRG-AS3, PRICKLE2, ENSG00000148362, MND1, SNORA62, MARK2P10, IL11RA, MMP24OS, EPHB6, MYD88, GRAMD1B, TWNK, AC022395.1, ZNF767P, MYLK3, ENSG00000225226, AC127024.6, STIMATE, SRSF11,
ANKRD55, TTC39B, WEE1, ENSG00000225118, LOC122455340, GNA11, MIA2-AS1, ROSSALIND, ENSG00000234685, CCP110, CLASP1, ENSG00000235848, ZNF547, SLMAP, ENSG00000277444, C22orf23, AC006076.1, NPNT, PRKAR2A-AS1, SYNPO, FRMD5, ENSG00000268364, ENSG00000217408, ENSG00000266736, MUL1,
ZNF672, REXO2, C19orf44, MTERF2, DPY19L2P1, OLFML2B, ENSG00000257818, ENSG00000236519, GPC2, Z93930.3, ARL5C, ENSG00000246596, AC120498.9, PSMA3, MED30, ENSG00000257681, ZNF284, PTCHD4, NEDD8-MDP1, PA2G4, KCNQ4, LOC101928618, ENSG00000267282, CEBPG, FAM120B,
PPP4C, NCR2, RN7SL329P, AC022146.2, LOC102723536, LOC107985579, LINC01550, ZNF316, NUCB2, PSIP1, CUL3, AC005280.1, ZNF546, ABCE1, ACOT2, HAX1, MT-TH, PSMG1, ENSG00000256943, DLEU2, FLJ40288, KEL, RFT1, TNIP2, ENSG00000280238,
LOC100419624, PPIG, ENSG00000253698, BNIP3P20, WDR70, TSPYL2, COX7A2L, ZSCAN5A, DCTN5, ATG7, HOXA1, ENSG00000250319, U73169.1, IFI27L2, LOC388282, ADGRG3, PIP5K1C, ENSG00000251526, RNU6-680P, NUDT10, PRSS22, UBE2QL1, MTMR4, RN7SL394P, AC015712.4,
KHDC4, RNF213-AS1, AKIRIN1, ZFAND5, MAGOH, KMT2C, GNE, ANKRD44, CHSY3, NANOS3, TMEM45A, APOBR, ARFGEF1-DT, GNL1, ILDR1, ZBTB7C, ANK3, RGS2, H4C3, C1QL4, GPAM, ZNF702P, LOC100420532, GPRASP3, BOLA3P4,
ENSG00000250672, FDXR, AKR1E2, ENSG00000280187, DGAT1, ZNF33B, CEACAM16-AS1, APBB2, CASP3, PIK3R5, AC083843.2, PSMC2, AP000692.1, CROT, PDZRN4, KCNN3, ENSG00000229944, BASP1, ANKRD2, PTGR1, ATP2A2, ENSG00000276087, CIMIP5, POMGNT1, C19orf33,
AC079793.1, AL592146.1, CYB561D2, GNPDA1, MIR148B, ENSG00000257155, ENSG00000279841, ADAM9, MIR3939, NT5C3B, VHRT, SLC25A34, SACK1A-AS1, TRMT61A, AC117373.1, MC1R, B4GALNT1, SEH1L, PDP2, PART1, BRAF, SLC44A3-AS1, HLA-DRA, NFKBIB, ENSG00000237882,
BRPF1, MFAP3, ALS2CL, ENSG00000227758, AP000769.2, CPNE4, IDH1, NECTIN2, AL049597.2, PTCH2, MCU, NRN1L, VEGFA, TTBK1, RAD17, HENMT1, AC025475.1, EMID1, KYAT3, ENSG00000187988, RPS17P17, GOLPH3, CA8, CSPG5, ZNF123P,
ENSG00000258465, G3BP1P1, OR4C48P, AKAIN1, GBP5, LINC02721, TRAPPC6A, ARHGEF18, PSME2, BMP6, VPS13A, RPL27AP7, TMEM108, DNAH9, PKP1, MT-ND1, CIDEB, ARHGAP17, PGAM1P11, H2BC12, CT62, SAT2, NSRP1, NPHP4, FLRT3,
ENSG00000254708, ENSG00000232081, TDRKH-AS1, GCM1, ENSG00000226435, IRGQ, ENSG00000240338, PRR14L, ENSG00000256028, AC104532.2, LINC00543, SMKR1, AVP, MT-RNR1, NCAPD2, TBX10, HERC6, ENSG00000263212, SRD5A3, LOC102724159, MOB3B, POLR3F, POLR1A, AC125603.1, NACC2,
STARD3, IRF7, LINC00904, LINC01963, LINC01018, ENSG00000253940, AC051619.8, AC112187.3, GTPBP2, FLJ16779, NDRG2, AC243830.2, PALMD, MTHFR, SS18, COP1, RSPH1, TPCN1, DPY19L4, AC006946.2, SLIT2, ENSG00000260475, ENSG00000248461, RPL13P5, C4BPB,
NIT2, DUSP28, TUBGCP5, ENSG00000241990, ADAT2, SUPT5H, FOXN3, RNU6-881P, GPR31, SEMA3D, SEPHS1P6, ENSG00000277795, RPA1, ENSG00000268243, HAGLR, PIN1, KDM4D, ENSG00000196741, KRTAP10-5, PRPF39-DT, FDFT1, SIX1, MTCYBP14, PRAC2, ENSG00000224566,
MIR4473, GON4L, AC105020.5, ENSG00000167459, ALG10B, PARP9, GAPDHP46, RIOK1, PSMA7, TRAPPC10, SMARCA1, MMP16, UQCRH, SPDYA, TMEM178A, AC024084.1, ENSG00000271559, MOB3A, ENSG00000240875, ENSG00000231207, RAPH1, ENSG00000226954, ENSG00000258457, NMT2, ARL14,
UCKL1, RUSC2, RPL17P22, CUL2, MIR151B, LOC107984643, EVA1B, EEA1, STMN1, PPP1R3E, TRGV3, HBE1, ATP5MK, CLN3, ENSG00000254699, ENSG00000280158, ZNF500, SNHG28, ZNF772, PLA2G4C, HOPX, ENSG00000258230, MIR762HG, TEP1, PDGFD
